Organism: Rattus norvegicus
Source: TISSUES (Jensen lab), experiments channel; confidence from 1 to 5 (part 4 of 4)
Aspect: BrendaTissueOBO

Genes annotated directly: confidence 3, BodyMap | confidence 2, MIT, continued:
Lamp2 Lamp1 Cox6c Cyp27a1 Rplp0 Ahcy Ndrg2 Gsta1 Retsat Hsd17b11 Tst Clpx Cyp8b1 Etfb Rpl32 Slc7a2 Pygl Sord F12 Cfhr4 Ddx5 Cyp3a9 C4bpa Cox5b Khk
Aldh6a1 Sdc2 Cth Gsta2 Slc25a5 Acadm Coxfa4 Pon3 Bhmt2 Cfhr1 Fads1 Hao1 Rps11 Rps3 Slc25a13 Gulo Dpys Serpina6 Rps27 Ces1d Pebp1 Rpl24 Acox1 Hsd17b13 Got2
Psap Ehhadh Ifi27 Hspa5 Slco1b2 Cyp3a18 Scd

Genes annotated directly: confidence 0, BodyMap; MIT (1206):
2700097O09Rikl, A0A0G2K5H6_RAT, A0A140UHW8_RAT, A2ml1, Aak1, Abca5, Abcc3, Abcd2, Abi2, Abi3bp, Abl1, Abl2, Acap1, Ache, Ackr2, Acrbp, Acss1, Adam19, Adam4, Adamts12, Adamts9, Adcy4, Adcy7, Adcyap1r1, Adgrg6,
Adgrl3, Afap1l1, Afap1l2, Afg2b, Agbl5, Ago3, Ago4, Agpat4, Agtpbp1, Aif1l, Airim, Akap12, Akap17b, Akap19, Akap6, Akt3, Alox5ap, Alpk1, Amer1, Ammecr1, Amot, Amotl1, Angpt1, Angpt2, Angptl1,
Ankrd1, Ankrd16, Ankrd23, Ankrd26, Ankrd37, Ankrd39, Ankrd42, Anxa13, Ap1s2, Ap1s3, Apaf1, Apbb1, Aph1b, Aplf, Apol11a, Apol7bl1, Apold1, Arhgap10, Arhgap11a, Arhgap15, Arhgap23, Arhgap25, Arhgap26, Arhgap30, Arhgap31,
Arhgap39, Arhgef10, Arhgef15, Arhgef37, Arhgef6, Arid4b, Arl11, Arl13b, Armcx5, Arrb1, Arsg, Art2b, Asah2, Asb1, Asb5, Asns, Aspm, Aste1, Atad2, Atf3, Atmin-ps2, Atp1a2, Atp2a3, Atp6ap1l, Atp6v1c2,
Atp8b2, Atp8b4, Atp8b5, Atrip, Atrnl1, Aurka, Avil, B4galt6, Bach2, Bag2, Bank1, Batf2, Bbof1, Bbs12, Bbs5, Bbs7, Bclaf3, Bhlha15, Bicc1, Blm, Bltp3a, Bmerb1, Bmp6, Bora, Brca1,
Brca2, Brme1, Btbd19, Btbd3, Btg3, Bub1, C11h3orf70, C18h18orf54, C1h10orf88, C2cd3, C2h4orf46, C5h8orf34, Ca5b, Cabcoco1, Cacna2d4, Cacnb2, Cage1, Calhm2, Caln1, Camk2d, Camk2g, Camkk2, Caps2, Carf, Carmil1,
Castor2, Catsper2, Ccbe1, Ccdc112, Ccdc138, Ccdc14, Ccdc146, Ccdc18, Ccdc181, Ccdc62, Ccdc66, Ccdc77, Ccdc82, Ccdc88a, Ccl3, Ccna2, Ccne2, Ccp110, Cd180, Cd200, Cd24, Cd247, Cd300c2l1, Cd300e, Cd34,
Cd44, Cd46, Cd83, Cd84, Cdc14a, Cdc25c, Cdca8, Cdin1, Cdk14, Cdkl1, Cdkl4, Cdkn1a, Cdkn2c, Cds1, Cdyl2, Celf2, Cemip, Cenpo, Cep112, Cep135, Cep162, Cep295, Cep57l1, Cep76, Cep78,
Cep97, Cers4, Cfap69, Cfap70, Chek2, Chodl, Chst15, Chst2, Chsy1, Chsy3, Cimip3, Cldn15, Cldn7, Clec10a, Clec2d2, Clec2l, Clec4a, Clec4m, Clip2, Cmklr1, Cmpk2, Cmtm7, Cmtr2, Cndp1, Cnr2,
Cntf, Cntln, Coil, Col6a6, Colec12, Cox8b, Cpe, Cplane2, Cpm, Cpne4, Cpt1b, Crkl, Crybg3, Csf2rb, Csgalnact1, Csgalnact2, Csmd1, Csrnp2, Cst7, Ctbp2, Ctse, Ctsk, Cttnbp2nl, Cuedc1, Cul7,
Cxcl1, Cxcr4, Cxcr5, Cybrd1, Cyp1b1, Cyp21a1, Cyren, Cytip, D3Z932_RAT, D3ZDM8_RAT, D3ZE74_RAT, D3ZGW6_RAT, D3ZHE6_RAT, D3ZLR0_RAT, D3ZN57_RAT, D3ZXG1_RAT, D3ZXI2_RAT, D3ZY63_RAT, D4AE02_RAT, Dapp1, Dbil5, Dchs1, Dck, Ddr2, Ddx31,
Dennd2c, Dennd2d, Dennd3, Dglucy, Dipk1b, Dlg5, Dll4, Dnah9, Dnajb7, Dnal1, Dnase1l2, Dnhd1, Dnm1, Dnmt3b, Dock3, Dok1, Dok2, Dok4, Donson, Dorip1, Dph6, Dpp6, Dqx1, Dram1, Dstyk,
Dusp10, Dusp14, Dync2h1, Dync2i2, Dynlt2b, Dzip3, E2f2, E2f5, E9PTV9_RAT, Ebi3, Ecscr, Edaradd, Edil3, Eeig2, Efcab7, Efemp1, Efnb2, Efs, Egln3, Eif4e3, Ell3, Emc9, Eml1, Enah, Enox2,
ENSRNOP00000067503, Entpd7, Epc2, Epha3, Epha4, Eps8, Epsti1, Erc2, Etv5, Evi2a, Evi2b, Exog, Exosc8, F1LVK8_RAT, F1M172_RAT, F1M1J6_RAT, F1M520_RAT, F1M5G7_RAT, F2r, F3, Faap100, Fam171a1, Fam171b, Fam174b, Fam184a,
Fam227b, Fan1, Fanci, Far1, Faxdc2, Fbln1, Fbxo10, Fbxo15, Fbxo32, Fbxo5, Fbxw17, Fer1l5, Fes, Fez1, Fgd2, Fgd3, Fgd5, Fhip1b, Fign, Filip1l, Fkbp7, Flacc1, Flrt3, Flvcr1, Fmo2,
Foxred2, Frem1, Frey1, Frzb, Fyb1, Fzd6, G2e3, G3V8Z5_RAT, Gadd45b, Galc, Galnt18, Gask1a, Gask1b, Gbp4, Gcfc2, Gcnt1, Gcsam, Gen1, Gfod1, Ggta1, Gimap7, Gimap8, Gins2, Gli4, Glt1d1,
Gmnn, Gmpr, Gna14, Gna15, Gnat1, Gnat3, Gnb4, Gng2, Gnpda2, Gnrh1, Golga3, Gorab, Gpa33, Gpm6b, Gpr160, Gpr18, Gprasp1, Gprasp2, Gpx8, Grap, Grb10, Greb1l, Grhl2, Grk4, Gse1,
Gstcd, Gulp1, Gzmm, H2ac1, H2ac21, H2bc21, H3c1, Hacd4, Haspin, Haus4, Haus5, Hdac4, Hdac6, Hdc, Hecw2, Helq, Hey2, Hid1, Hist1h4a, Hivep2, Hk2, Hk3, Hmcn1, Hnrnph3, Hopx,
Hpgd, Hpse, Hsd3b3, Hspa12b, Hspg2, Hycc1, Ica1, Icam5, Ifgga2l2, Ifit1bl, Ifit3, Ifitm6, Ift22, Ift56, Ift80, Igfbp5, Igfbp6, Igkv8-30l1, Igsf10, Igsf7, Ikzf1, Il10ra, Il16, Il4i1, Il7,
Ino80d, Inpp4b, Inpp5d, Ints2, Ints6l, Intu, Invs, Iqcb1, Iqce, Iqub, Irag2, Itgad, Itgae, Itgb1bp2, Itgb3bp, Itm2a, Itpripl1, Izumo4, Jag1, Jaml, Jazf1, Jrkl, Kbtbd8, Kcnj14, Kcnj2,
Kctd11, Kctd12b, Kctd14, Kiaa0586, Kiaa0825, Kiaa1328, Kiaa1549, Kif20a, Kif2a, Kif3a, Kit, Kitlg, Klf7, Klhdc4, Klhl13, Klhl15, Klhl8, Knop1, Kpna2l1, Krt10, Ksr1, Lacc1, Lama2, Lama4, Lat,
Lat2, Layn, Lck, Lcp2, Ldb2, Letm2, Lfng, Lhfpl2, Lilrb4, Limch1, Lins1, Lipt1, Lipt2, Lmcd1, Lmln, Lmnb2, Lnx1, LOC100910057, LOC102547954, LOC102555453, LOC102555635, LOC102556096, LOC502176, LOC684762-3, LOC684762-4,
LOC691918-2, Lonrf3, Lpar3, Lpcat1, Lpcat2, Lpxn, Lrch1, Lrfn4, Lrrc49, Lrrc4c, Lrrc51, Lrrc71, Lrrc75a, Lrrc8c, Lrrk2, Lsamp, Lsm11, Lum, Lxn, M0R6S6_RAT, Mad2l1, Mamdc2, Maml2, Man1c1, Map1s,
Map3k1, Map3k10, Map3k12, Map3k21, Map3k8, Map9, Mapk11, Mapk12, Mapkbp1, Mapt, Marchf1, Marcksl1, Mbd4, Mbd5, Mbtps2, Mcf2l, Mcm9, Mcmdc2, Mcph1, Mctp2, Med12l, Med26, Mef2c, Megf11, Meiob,
Meis2, Mesp2, Metrn, Mettl4, Mfng, Mfsd4b2, Mgat5, Mindy4, Mipol1, Mis18a, Mis18bp1, Mitf, Mki67, Mkrn3, Mks1, Mmp16, Mmp24, Mms22l, Mnmip1, Morn1, Mphosph9, Mpp7, Mrgprb2, Msantd7, Msl3l2,
Msln, Mterf2, Mthfd1-ps1, Mthfd2, Mtmr11, Mtnap1, Mycl, Myh10, Myh9-2, Mylk3, Myo1f, Myo7a, Myo7b, Myof, Mzt1, Naaa, Naf1, Naglt1, Naip6, Nap1l5, Napb, Ncapd3, Ncapg, Ncapg2, Nck2,
Nckap5, Ncoa7, Ncr2l1, Ncr3, Ndrg1, Ndrg3, Nebl, Nek1, Nek11, Nek8, Nemp1, Nemp2, Neu2, Neu3, Neurl3, Nexn, Nhej1, Niban1, Niban3, Nim1k, Nkg7, Nkx1-2, Nlrc4, Nlrc5, Nlrp3,
Nmt2, Nnat, Noct, Npb, Npff, Nphp3, Npl, Npr3, Nr1h5, Nrg1, Nsg1, Nsun6, Ntng1, Nudt13, Nudt15, Nup107, Nusap1, Nxpe2, Oas1b, Oas2, Oasl, Obi1, Oca2, Odad4, Ogfrl1,
Ophn1, Opn3, Ormdl1, Osbpl3, Oscp1, Osgin2, Otulinl, Oxct1, P2rx5, P2ry12, P2ry13, P3h4, Pacc1, Pacrgl, Pacs1, Palb2, Papln, Paqr8, Parp8, Pbx3, Pcdh12, Pcdh7, Pcdhga7, Pcdhga8, Pcdhgb4,
Pcdhgb5, Pclaf, Pde3a, Pde4c, Pde5a, Pde7a, Pde7b, Pde8b, Pdlim3, Pdp1, Pdss1, Peak1, Pex12, Pfkfb3, Pfkp, Pgap1, Pgghg, Pgm2l1, Pgm5, Phactr2, Phf6, Phgdh, Phka1, Phldb1, Phlpp2,
Phospho1, Piga, Pih1d2, Pik3r3, Pilrb1l3, Pip4k2a, Pkd2, Pkhd1l1, Pkia, Pla2g2d, Pla2g4a, Pla2r1, Plac9, Plat, Plcb4, Plcd1, Pld2, Plek2, Plekha2, Plekha4, Plekha7, Plekhg1, Plekhh1, Plekhh2, Plin5,
Plp1, Plpp4, Plpp7, Plxdc2, Plxna1, Plxnc1, Pms1, Poc1a, Podxl, Pofut3, Pola1, Pold1, Pole, Poli, Pou2f1, Ppargc1a, Ppargc1b, Ppfia2, Ppic, Ppidl1, Ppl, Ppm1m, Pram1, Pramef8, Prc1,
Prdm10, Prdm15, Prickle1, Prickle2, Primpol, Prkab2, Prkch, Prmt2, Prom1, Prr5, Prrg1, Prss8, Prune2, Pstk, Pstpip1, Ptafr, Ptpn13, Ptpn18, Ptpre, Ptpro, Purg, Pus7l, Pwwp2b, Pygb, Pygm,
Qtgal, Rab23, Rab31, Rab3d, Rad54l2, Rad9b, Rap1gap2, Rasa2, Rasa4, Rasal3, Rasgrp1, Rasl10a, Rasl11a, Rassf2, Rbak, Rbl1, Rbm12b, Rbm46, Rbms3, Rbp7, Rcan3, rCG_33321, rCG_42402, Rcor3, Rec114,
Reck, Relb, Ren, Retnlg, Rex2l3, Rftn1, Rfx3, RGD1306474, Rgmb, Rgs14, Rgs19, Rgs2, Rhd, Rhoh, Rhpn1, Ric3, Rinl, Ripk2, Ripk3, Ripor2, Ripor3, Rn50_10_0702.4, Rn50_10_0706.2, Rn50_X_0691.2, Rn50_X_0714.1,
Rnasel, Rnf144a, Rnf157, Robo1, Robo2, Rpgr, Rpgrip1l, Rprm, Rps10l1-2, Rps6ka3, Rps6ka5, Rragd, Rrm2l1, Rrp8, Rsad2, Rskr, RT1-M2, RT1-M6-2, Rttn, Rubcnl, Rwdd2a, S100b, S100g, Sacs, Samd5,
Samsn1, Sash3, Satb2, Scimp, Sec22c, Sell, Sema3a, Sema3d, Sema3f, Sema4d, Senp1, Senp8, Septin6, Serac1, Serpina5, Serpinb1a, Serpinb6b, Set, Setbp1, Setd7, Setmar, Sfmbt2, Sfxn2, Sfxn3, Sfxn4,
Sgcb, Sgce, Sgtb, Sh3kbp1, Sh3tc1, She, Shq1, Shroom4, Siglec1, Sinhcaf, Sipa1l2, Siral2, Ska2, Skida1, Slamf8, Slc12a6, Slc16a6, Slc1a3, Slc22a25, Slc24a5, Slc25a14, Slc25a2, Slc25a24, Slc25a36, Slc25a43,
Slc26a2, Slc2a6, Slc35d4, Slc35e4, Slc36a4, Slc37a2, Slc38a1, Slc39a10, Slc39a5, Slc4a7, Slc66a3, Slc75a1, Slc7a6, Slc7a8, Slc9a7, Slco5a1, Slf1, Slx4ip, Smarcd3, Smtnl2, Smyd4, Snapc4, Sned1, Sntb2, Snx10,
Snx16, Snx20, Soat1, Sowahc, Sp100, Sp4, Spaca6, Spata1, Spata24, Spata25, Spata6, Spats2l, Specc1, Spic, Spn, Spock1, Spp1, Srfbp1, St3gal2, St8sia1, St8sia4, Star, Stard6, Stard8, Stard9,
Stk36, Stmn3, Ston2, Stox2, Stx1b, Stx3, Styxl1, Sufu, Syce1l, Syde1, Syk, Syne3, Syne4-2, Synj2, Syt12, Sytl4, Tab3, Taf4b, Taf5, Tamalin, Tasp1, Tbc1d1, Tbc1d12, Tbc1d19, Tbc1d32,
Tbc1d4, Tbx20, Tcaf1, Tceal1, Tceanc, Tcf7, Tedc1, Tfcp2l1, Tgm4, Thbs2, Them4, Themis2, Thnsl1, Thpo-2, Tia1, Ticam2, Tifa, Tifab, Tipin, Tipinl1, Tlcd1, Tlcd3a, Tlr2, Tlr4, Tlr7,
Tlr8, Tm4sf1, Tm6sf1, Tma16, Tmed8, Tmem132e, Tmem150b, Tmem178a, Tmem184c, Tmem198b, Tmem200b, Tmem229b, Tmem237, Tmem25, Tmem26, Tmem267, Tmem67, Tmem88, Tmod1, Tmtc1, Tnfaip3, Tnfaip8, Tnfrsf11a, Tnfrsf14, Tnfrsf26,
Tnik, Tnni3, Tnnt1, Tnnt2, Tp53rkb, Tpx2, Traf5, Tram2, Trib2, Trim13, Trim36, Trim59, Trmo, Trpm6, Tspan15, Tspan8, Tsx, Ttbk2, Ttc21a, Ttc28, Ttc6, Ttll5, Ttll7, Tuft1, Ubash3b,
Ubtd2, Uck2, Unc13a, Unc5d, Upp1, Uprt, Urb2, Usp11, Usp31, Usp42, Usp49, Usp53, Uvssa, Vav1, Vav3, Vopp1, Vrk2, Vwa1, Vxn, Wdcp, Wdfy4, Wdhd1, Wdr19, Wdr4, Wdr47,
Wdr76, Wee1, Wfikkn1, Wls, Wnt4, Xcl1, Xkr6, Xxylt1, Ybey, Zbtb25, Zbtb37, Zbtb45, Zbtb46, Zbtb49, Zc2hc1a, Zc3h6, Zc3hav1l, Zcchc10, Zdhhc13, Zfat, Zfhx4, Zfp128, Zfp136, Zfp169, Zfp174,
Zfp273l-ps1, Zfp28, Zfp280c, Zfp287, Zfp329, Zfp36l2, Zfp37, Zfp382, Zfp39, Zfp398, Zfp40, Zfp418, Zfp458, Zfp516, Zfp53, Zfp560, Zfp563, Zfp606, Zfp618, Zfp658, Zfp667, Zfp668, Zfp696, Zfp707, Zfp708,
Zfp764, Zfp764l1, Zfp77, Zfp78, Zfp780b, Zfp780b-ps1, Zfp791, Zfp799, Zfp839, Zfp866, Zfp867, Zfp870, Zfp872, Zfp873, Zfp879, Zfp9, Zfp9-2, Zfp90, Zfp955a, Zfta, Zgrf1, Zkscan7, Zmat3, Znf431l4, Znf780b,
Znf846, Zpbp, Zranb3, Zscan20, Zswim5, Zwilch

Genes annotated directly: confidence 3, BodyMap; MIT (126):
- LOC100360095 (urinary protein 1-like)
- Cyp2d2 (cytochrome P450, family 2, subfamily d, polypeptide 2)
- Cyp2c7 (cytochrome P450, family 2, subfamily c, polypeptide 7)
- F2 (coagulation factor II, thrombin)
- Cp (ceruloplasmin)
- Ambp (alpha-1-microglobulin/bikunin precursor)
- Hba1
- Rgn (regucalcin)
- Rdh7 (retinol dehydrogenase 7)
- Comt (catechol-O-methyltransferase)
- Scp2 (sterol carrier protein 2)
- Pzp2 (PZP alpha-2-macroglobulin like 2)
- Calr (calreticulin)
- mt-Co3 (cytochrome c oxidase III, mitochondrial)
- C3 (complement C3)
- Ddt (D-dopachrome tautomerase)
- Cyp2c23 (cytochrome P450, family 2, subfamily c, polypeptide 23)
- Rps29 (ribosomal protein S29)
- Akr1d1 (aldo-keto reductase family 1, member D1)
- Apoa2 (apolipoprotein A2)
- Agt (angiotensinogen)
- Itih1 (inter-alpha trypsin inhibitor, heavy chain 1)
- Thrsp (thyroid hormone responsive)
- Hpx (hemopexin)
- Mgst1 (microsomal glutathione S-transferase 1)
- Cat (catalase)
- Serping1 (serpin family G member 1)
- Eef2 (eukaryotic translation elongation factor 2)
- Igfbp4 (insulin-like growth factor binding protein 4)
- Rpl41 (ribosomal protein L41)
- Apcs (amyloid P component, serum)
- Stard10 (StAR-related lipid transfer domain containing 10)
- Cyp2c6 (cytochrome P450, family 2, subfamily C, polypeptide 6)
- mt-Nd5 (NADH dehydrogenase 5, mitochondrial)
- Acsl1 (acyl-CoA synthetase long-chain family member 1)
- Ephx1 (epoxide hydrolase 1)
- Cyp2c13 (cytochrome P450, family 2, subfamily c, polypeptide 13)
- Cyp2c22 (cytochrome P450, family 2, subfamily c, polypeptide 22)
- Plg (plasminogen)
- P4hb (prolyl 4-hydroxylase subunit beta)
- Pon1 (paraoxonase 1)
- Cyp4a2 (cytochrome P450, family 4, subfamily a, polypeptide 2)
- Clu (clusterin)
- Ces1c (carboxylesterase 1C)
- Arg1 (arginase 1)
- Cyb5a (cytochrome b5 type A)
- Serpinc1 (serpin family C member 1)
- Itih3 (inter-alpha trypsin inhibitor, heavy chain 3)
- Itih4 (inter-alpha-trypsin inhibitor heavy chain 4)
- Vtn (vitronectin)
- Hpd (4-hydroxyphenylpyruvate dioxygenase)
- Cdo1 (cysteine dioxygenase type 1)
- Adh1c (alcohol dehydrogenase 1C (class I), gamma polypeptide)
- Cyp2d1 (cytochrome P450, family 2, subfamily d, polypeptide 1)
- C9 (complement C9)
- Ftl1 (ferritin light chain 1)
- Tpt1 (tumor protein, translationally-controlled 1)
- Serpina3l (serine (or cysteine) peptidase inhibitor, clade A, member 3L)
- Pigr (polymeric immunoglobulin receptor)
- Serpina1 (serpin family A member 1)
- Gjb1 (gap junction protein, beta 1)
- mt-Nd1 (NADH dehydrogenase 1, mitochondrial)
- Afm (afamin)
- Apoc1 (apolipoprotein C1)
- Kng1 (kininogen 1)
- Sod1 (superoxide dismutase 1)
- Apoa1 (apolipoprotein A1)
- Gstm2 (glutathione S-transferase mu 2)
- Rarres2 (retinoic acid receptor responder 2)
- Apoh (apolipoprotein H)
- Pck1 (phosphoenolpyruvate carboxykinase 1)
- Cps1 (carbamoyl-phosphate synthase 1)
- Fgb (fibrinogen beta chain)
- Ugt2b (UDP glycosyltransferase 2 family, polypeptide B)
- Hmgcs2 (3-hydroxy-3-methylglutaryl-CoA synthase 2)
- Igf1 (insulin-like growth factor 1)
- Hamp (hepcidin antimicrobial peptide)
- Bhmt (betaine-homocysteine S-methyltransferase)
- Apoc3 (apolipoprotein C3)
- Ass1 (argininosuccinate synthase 1)
- Ca3 (carbonic anhydrase 3)
- Atp5f1b (ATP synthase F1 subunit beta)
- Gstm1 (glutathione S-transferase mu 1)
- mt-Nd2 (NADH dehydrogenase 2, mitochondrial)
- Serf2 (small EDRK-rich factor 2)
- mt-Co2 (cytochrome c oxidase II, mitochondrial)
- Baat (bile acid CoA:amino acid N-acyltransferase)
- mt-Nd6 (NADH dehydrogenase 6, mitochondrial)
- Cyp2a1 (cytochrome P450, family 2, subfamily a, polypeptide 1)
- Apoc4 (apolipoprotein C4)
- Rbp4 (retinol binding protein 4)
- Fga (fibrinogen alpha chain)
- Fn1 (fibronectin 1)
- Gstp3 (glutathione S-transferase pi 3)
- Orm1 (orosomucoid 1)
- Ahsg (alpha-2-HS-glycoprotein)
- Mat1a (methionine adenosyltransferase 1A)
- Apoc2 (apolipoprotein C2)
- Phyh (phytanoyl-CoA 2-hydroxylase)
- Dbi (diazepam binding inhibitor, acyl-CoA binding protein)
- Aldh2 (aldehyde dehydrogenase 2 family member)
- Hrg (histidine-rich glycoprotein)
- Serpinf1 (serpin family F member 1)
- Crp (C-reactive protein)
- Fads2 (fatty acid desaturase 2)
- Azgp1 (alpha-2-glycoprotein 1, zinc-binding)
- Pgrmc1 (progesterone receptor membrane component 1)
- Eef1a1 (eukaryotic translation elongation factor 1 alpha 1)
- Fgl1 (fibrinogen-like 1)
- Fgg (fibrinogen gamma chain)
- Apoa5 (apolipoprotein A5)
- Serpina3c (serine (or cysteine) proteinase inhibitor, clade A, member 3C)
- Gpx1 (glutathione peroxidase 1)
- Cyp1a2 (cytochrome P450, family 1, subfamily a, polypeptide 2)
- Serpina4 (serpin family A member 4)
- Aldob (aldolase, fructose-bisphosphate B)
- B2m (beta-2 microglobulin)
- Sult1e1 (sulfotransferase family 1E member 1)
- Fetub (fetuin B)
- Rida (reactive intermediate imine deaminase A)
- mt-Atp8 (ATP synthase 8, mitochondrial)
- Slc38a3 (solute carrier family 38, member 3)
- Uba52 (ubiquitin A-52 residue ribosomal protein fusion product 1)
- Actb (actin, beta)
- Cyp2e1 (cytochrome P450, family 2, subfamily e, polypeptide 1)
- mt-Cytb (cytochrome b, mitochondrial)

Genes annotated directly: confidence 1, BodyMap | confidence 0, MIT (281):
Actn2, Acvr1c, Adamdec1, Adat1, Adat2, Adgre4, Adgrl4, Afg2a, Ago2, Agps, Ahi1, Alg10, Alkbh8, Alms1, Ankrd33b, Ankrd44, Ap4e1, Asxl2, Atm, Atp10d, Atp13a3, Atp8a1, Atr, Aurkb, Avl9,
Bbx, Bche, Bdp1, Bmal1, Brwd3, Bspry, Btbd7, Btn2a2, C1h11orf86, Ca12, Casp1, Casp8ap2, Cbl, Ccdc141, Ccr5, Ccser2, Cd200r1, Cd200r1l, Cd86, Cdk17, Cdkl5, Cdv3l1, Cdyl, Cep350, Cep85l,
Chic1, Chst9, Clcn5, Cmya5, Cnbd2, Cnst, Commd5, Creb1, Crtc3, Csnk1g1, Cyp26a1, Cyp2u1, Cyyr1, D3Z940_RAT, D3ZPL5_RAT, D3ZXT7_RAT, Dcaf17, Dcun1d3, Dennd11, Dennd1b, Dmxl1, Dnase2b, Dock11, Dock2, Dock4,
Dock5, Dop1a, Elmod2, Eml5, Ep300, Eri2, Ezh2, F1LTD4_RAT, F1LTS8_RAT, F1LXX7_RAT, F1M556_RAT, Fam169b, Fam199x, Fam204a, Fbxo30, Fdxacb1, Fhl1, Gan, Gbp6, Gimap9, Grcc10, Grk5, Gucy1a2, H2ac20, H3c1-2,
H4f3, Haus3, Haus8l2, Heatr5a, Hhip, Hnf4g, Hps3, Hspa4l, Ice2, Igip, Igsf6, Il1b, Il2rb, Itga4, Jade3, Jmy, Katnbl1, Kbtbd3, Kcnn2, Klhl11, Klhl28, Kmt2a, Kpna5, Lcor, Lcorl,
Llph, LOC102555377, LOC108349606, LOC108351137, LOC501038, LOC679894, LOC684762-5, Lpp, Lrig2, Lrrc61, Lrrn3, Lypd8l1, M0R6I1_RAT, M0RAW9_RAT, M0RCJ6_RAT, Map3k2, Mbnl3, Me2, Mettl15, Mfhas1, Mfn2, Mga, Micu3, Mid1, Mme,
Mnda, Mroh2a, Mrpl36, Mtrfr, Mtx3, Mx1, Myl11, Myo9a, Nbeal1, Ncf1, Nlrp1a, Npas2, Nr6a1, Oasl2, Orc3, Otogl, Pak2, Papolg, Phc3, Phip, Phka2, Pik3c2a, Plekhm3, Pm20d2, Pot1b,
Prex2, Prkcb, Prkdc, Prrg4, Ptar1, Ptpn4, Q6QI52_RAT, Qki, Qser1, Rac3, Ralgapa1, Ralgapa2, Rapgef5, Rapgef6, Rasal2, Ratnp-3b, Rc3h2, Retreg1, Rev3l, RGD1559575, Rgs18, Rictor, Rn50_13_0829.4, Rn50_14_0846.1, Rnf169,
Ro60, Rpl17-ps16, Rpl24l1, Rpl37, Rps27a-ps28, Rsbn1, RT1-S2, S100a1, Scai, Scrn1, Sema3c, Sema6a, Senp7, Shprh, Skil, Slc10a5, Slc25a45, Slc8a1, Slc9a9, Smchd1, Smim13, Stx7, Stxbp5l, Sult1c2al1, Tasor2,
Tbxas1, Tcp11l1, Tdrd3, Tet2, Thada, Thbd, Tlcd2, Tln2, Tmem170b, Tmem245, Tmem252, Tmem79, Tmtc3, Tnks, Tnnc1, Tnnc2, Tnnt3, Togaram1, Tprkb-2, Trappc2, Trappc2b, Trdmt1, Trhde, Triap1, Tspyl4,
Ubxn7, Uhmk1, Usf3, Usp37, Utp20, Vps13a, Wdr44, Wrn, Xpo4, Xrn1, Ythdc2, Zbed4, Zbtb26, Zbtb41, Zc3h12c, Zdhhc21, Zfp113, Zfp120, Zfp157, Zfp2, Zfp236, Zfp26, Zfp300, Zfp397, Zfp407,
Zfp518a, Zfp51l1, Zfp52, Zfp664, Zfp950, Zfyve16

Genes annotated directly: confidence 2, BodyMap | confidence 3, MIT (6):
A0A096MJW3_RAT, Cfb, Hsd17b2, mt-Nd4l, Mt1a, Rnase4

Genes annotated directly: confidence 1, MIT (178):
Tnk2, Cox11, Klf2, Krt20, Pianp, Sstr3, Ciart, Gtse1, Fam110a, Il2rg, Mier2, D4A4D8_RAT, LOC100365839, Alox15, Dhx34, Ednra, M0R5T8_RAT, Kmt5c, Rps4x, Zfp703, Ptgis, Tmem201, Cdc25b, Peli3, Eid2,
Wdr90, Sult1c2, Chac1, Apcdd1, Cd276, Kank4, Nol12, Tff3, F1M1H2_RAT, Zdhhc8, Moap1, Cpne7, Tspo2, Aoc3, Gnb1l, Hba-a1, Preb, Slc44a3, Trim80, Phlda1, Acd, Ybx1-ps3, C2cd4d, Tgfb1, Aldh1a7,
D4A269_RAT, M0RC23_RAT, Rps19l4, Rnf186, D3ZTT9_RAT, Tbx2, Bicra, Agpat1, Znf865, Taf9, F1M937_RAT, LOC100911361, Slc33a2, Lox, Slc44a4, Snrpgl1, Slc22a15, Duoxa1, F1M990_RAT, Slc25a29, Rpl36l2, Lgals5, Ddah2, Ramp2, Tmem102,
Cpz, Tdrkh, Evc, Rpl23a-ps20, Cd37, C1h19orf47, Adam11, H1f10, Abcg8, Thoc6, Mcpt1, Rgsl2h, Ndufa3-ps3, LOC100359916, D4A1Z2_RAT, Nrxn2, F1M6C2_RAT, Whrn, LOC100362384, Mt2-ps1, Slc2a12, D4A1Q0_RAT, Synpo, Polm, D3ZPN7_RAT,
Crtc1, Slc25a35, Pycr1, Pdlim7, Zdhhc12, C20h6orf136, Rpusd1, Ccdc107, Hcst, D3ZHP8_RAT, Rab3a, Bcl9, D3ZTK5_RAT, Sox12, Paxx, Tgm1, Plekhg2, Sp2, Marveld3, Sox18, Klf16, Elobl7, ENSRNOP00000041638, Map3k9, C17h6orf52,
Dclk3, M0R866_RAT, Gng5-ps3, Frs3, Atat1, Foxf1, Setd1b, Pcbp3, Rnase13, Lgals2, Rps8-ps17, Mcm10, Creb3l1, Mnt, F1M825_RAT, Rps17l3, Gpsm3, Rnf11, Ccnf, Smox, Wasf1, Agbl4, Serpinb8, RT1-CE1, F1M6G3_RAT,
Glmp, Panx1, D3ZU87_RAT, Hmgn5b, Rpp25, Egr1, Msto1, Tmem125-2, Ndufv3-ps1, Castor1, Mrpl1, Lcn2, Fbln5, D3ZS61_RAT, Sarm1, Sap25, Sap18-ps1, Pou6f1, Pim2, Sema6c, Fxyd5, Zfp628, Actg2, Camk2n2, Katnal2,
Zfp358, D3Z908_RAT, Zfp970l

Genes annotated directly: confidence 1, BodyMap | confidence 2, MIT (169):
Bcar1, Smoc1, Klf9, Klf15, Fkbp2, Ube2h, Gpx4, Nrep, Cldn3, Rtp3, Sec14l3, Atp5mpl, Tpp1, Ifitm1, Clptm1l, Mrpl34, Naa38, Ldhd, Scand1, Mlec, Pdia5, Atp5f1d, Mrpl43, Maged1, Macroh2a1,
Mknk2, Banf1, Tmem134, Nucleolin, Dynll2, Mgat4b, Cidec, Rabac1, A0A0H2UHT7_RAT, Anpep, Rsrp1, Ces2e, Mrps12, Inhbc, Cisd3, Zfyve21, Clk2, Hhex, C2, Prpf19, Pdap1, Rnf10, Cct7, Lhpp, Gnb2,
Sf3b5, Rnpepl1, Srsf4, Anp32b, Sec63, Hcfc1r1, Nfia, Rnf5, Ybx1, Tmem53, Lrp3, Tmem248, Snf8, Use1, Map1lc3b, A0A096MKC6_RAT, Ier3, Mrps28, Psme1, Timm50, Slc35c2, Rpl31, Gprc5c, Ifi30, RT1-CE4,
Tp53inp2, Mrps18b, Nop10, Tmem37, Fus, Pabpn1, Tnfrsf1a, Pmpca, Eif1, Got1, Timm8b, RT1-A, Stk16, Cuta, Hax1, Capzb, Gadd45g, Cib1, Vat1, Ociad1, Anapc13, Snrnp70, Cox17, Ncln, Rbpms,
Bmp1, Aph1a, Ppa2, Syngr2, Mrps34, Hyi, Rnasek, R3hdm2, Hmox2, Tpst1, Rpl28, Socs2, Stap2, Ptbp1, RT1-A2, Pkig, Sds, Cdip1, Snrpb, Myl12b, Wbp2, Cltb, Ptov1, Tpm3, Shfl,
Ifitm3, Cops6, Prkab1, Ddx39b, Atp5pf, Pcbp2, Gnas-2, Dad1, Mospd3, Psmd3, Slc16a2, Epas1, Cyp4v3, Yif1a, Slc22a7, Rab11b, Bri3, Atp6v0e1, Rpl36, Tmem259, Rnd2, Krtcap2, C1qbp, Sdf2l1, Nectin2,
Naa60, Cops7a, Reep6, Cdc37, C4a, Akap8l, Pfdn6, Hnrnpl, Lbp, Rac1, Hnrnpa1, Vps28, Sil1, Hnrnpm, Dusp1, Smim24, Arpc2, Cyp7b1, Psmb9

Genes annotated directly: confidence 0, BodyMap (277):
Pif1, Myoz1, Vps37c, D3ZD38_RAT, Smim18, Gkn3, D3Z874_RAT, LOC684762-2, Nphs2, M0RD43_RAT, Zbtb33, Calb1, Hsd17b6, Myadml2, Insyn2a, LOC500350, Or10j5, Dcp2, LOC498836, Cryba1, Gpr22, Lhfpl5, Tmem269, 4930519F16Rikl, Pcdhga6,
Chad, Ssx1, Wfdc11, Atp1b4, Lctl, Slc7a12, M0R8M4_RAT, Phykpl, Coch, Pou5f1, rCG_63658, Cxcr6, Selp, Ar, Entpd1, Hells-2, Klra1, Rnf225, Fam32al1, Hsd17b14, Nhp2, LOC500035, Rpl39l1, Ms4a4a, LOC102547344,
D3ZMS7_RAT, D3ZI75_RAT, Nsun4, Milr1, Rsl1d1, Tmed6, Slc7a10, Rpl26-ps13, Smim5, Mepce, Dgkh, Myh6, LOC499584, Ssmem1, Ankrd61, Ccdc15, Spata9, F1M2Q3_RAT, Lrrtm2, Pkml1, Rab26, Actn3, Pdzd9, Glrb, Exd1,
Tspy26, C4h12orf71, Zfp280b, Ly75, Brd2, Surf4, Tpd52l3, LOC100910497, Cd99l4, LOC100363289, Neb, Gpr34, Aadacl4fm2, Smokxl2, Kcnk6, Hcn3, Mip, Omg, Lrrn4cl, Rsph14, H1f1, Clec2d2l3, Arhgef39, Kap, Shd,
Arfgef3, F1M034_RAT, Sync, Zfp7, Tmem253, Sln, D4A3A5_RAT, Tpd52l1, B3galt2, Trps1, Cabyr, Fgf7, Polr2i, M0RCX1_RAT, Fsd1, Dnajb3, Ptger1, Spaca5, D4A5L9_RAT, Rab39a, Adipoq, F1M861_RAT, M0R4I5_RAT, Sftpa1, Klk1,
Chit1, Mgat4a, E9PSU5_RAT, Xirp2, Cldn20, Fat4, Cd99l2, Fgf22, Gcm2, M0R581_RAT, Zfp605, Nmrk2, Kctd4, Cplx3, LOC100363112, Krt222, Gpr21, Pum3l1, Cacna2d1, Krt13, LOC103695172, Apobec2, LOC499573, Gsdma, Bpifc,
Gng3, ENSRNOP00000048585, Angptl7, Asb16, Amelx, Spata46, Ogn, D3Z942_RAT, Slc15a1, Uchl3, Vil1, Chrna1, Polr2h, Tektip1, Ftdc2, Lypd1, Tspan4, F1LUI2_RAT, Psma8, Il9r, Dusp11, Nufip2-ps1, Rgs7, Tas1r3, Rbm12,
Tm4sf19, F1M024_RAT, F1LXA1_RAT, F2rl3, Sgo1, Spmip1, Fmo6, Zfp709l1, Tmem52, Ifnk, D3ZSR8_RAT, Vsnl1, Myh8, Cox6a2, Mog, Trim31, Zfp14, Mybpc2, Tubb3, Sh2d4b, Redic1, Prss3bl1, Macroh2a2, SH_RAT, B4gat1,
Rpl36al-ps5, Il12rb2, Or51f5, Flrt1, Gcnt7, 4930488N24Rikl, Mab21l2, Rpl19l4, M0R3M2_RAT, Gpr17, M0RD73_RAT, D4A422_RAT, Cyp11a1, Ceacam9, Ppcdc-2, Mup4l1, Krt4, Gpr183, Cnih2, Chd5, F1LSY9_RAT, LOC498231, C10h17orf107, D3ZNA3_RAT, Ttc22,
F1LZG0_RAT, Htr2b, D3ZC69_RAT, M0RDE0_RAT, Dppa3, ENSRNOP00000056277, Da2-19, Ins1, Dnase1, Adgb, Phf8l, Slc18a2, Wnt2b, Casq1, Setl2, A0A0G2K8M4_RAT, Tnp1, Rxfp1, ENSRNOP00000058750, D4A829_RAT, LOC100362040, Tmigd1, Gal, Usp29, Fmn1,
Sdr16c6, Nrip3, M0R9Y9_RAT, Dnajb13, C4h12orf60, D4A290_RAT, LOC108352322, Kcnj13, Nin, Natd1, Slc3a1, Myom2, Smco1, Lrrc4, Prss48, Pp2d1, Lef1, Ky, D4A883_RAT, Samd3, Zfp420, D3ZXG4_RAT, Cadps, Myh7, Pilrb1l1,
Myh1, Sult4a1

Genes annotated directly: confidence 2, MIT (7):
Rpl10a, RT1-N2, Rpl23a, Vps25, Prelid1, ENSRNOP00000048883, Lamtor4

Genes annotated directly: confidence 3, BodyMap | confidence 1, MIT (10):
A1bg, Akr1b7, Aox1, Cela1, Cpb1, Gpam, Lifr, LOC100360087, Mbl2, mt-Nd4

Genes annotated directly: confidence 2, BodyMap | confidence 0, MIT (16):
- Ctnna3 (catenin alpha 3)
- Hist2h4a (histone cluster 2 H4 family member A)
- Birc6 (baculoviral IAP repeat-containing 6)
- H3f3c (H3 histone, family 3C)
- H1f4 (H1.4 linker histone, cluster member)
- Uevld (UEV and lactate/malate dehydrogenase domains)
- Ctrc (chymotrypsin C)
- Hist2h4a-2
- Odf2l (outer dense fiber of sperm tails 2-like)
- H4c14 (H4 clustered histone 14)
- Q6TXI4_RAT
- LOC102546572 (zinc finger protein 709-like)
- Ms4a6bl1 (membrane-spanning 4-domains, subfamily A, member 6B-like 1)
- Lrba (LPS responsive beige-like anchor protein)
- LOC100361180 (40S ribosomal protein S17-like)
- Ptp4a1 (protein tyrosine phosphatase 4A1)

Genes annotated directly: confidence 0, BodyMap | confidence 2, MIT (4):
Cyp17a1, Dbp, Nr1d1, Zfpm1

Genes annotated directly: confidence 3, BodyMap | confidence 0, MIT (5):
Cel, Cpa2, F1LYQ4_RAT, H4f16, Rn18s

Term: liver
1: A large very vascular glandular organ of vertebrates that secretes bile and causes important changes in many of the substances contained in the blood (as by converting sugars into glycogen which it stores up until required and by forming urea). 2: Any of various large compound glands associated with the digestive tract of invertebrate animals and probably concerned with the secretion of digestive enzymes.
Identifier: BTO:0000759
Parent terms: is a digestive gland; is a viscus
